# hypomyelinating leukodystrophy 18

Organism: Xenopus laevis
Source: Alliance of Genome Resources disease annotations
Evidence codes: IEA electronic annotation

A hypomyelinating leukodystrophy characterized by onset of global developmental delay in infancy or early childhood that has material basis in homozygous or compound heterozygous mutation in the DEGS1 gene on chromosome 1q42.

Associated genes (2):
- degs1.S (delta(4)-desaturase, sphingolipid 1 S homeolog): implicated via orthology, IEA based on DEGS1 (Hsa)
- degs1.L (delta(4)-desaturase, sphingolipid 1 L homeolog): implicated via orthology, IEA based on DEGS1 (Hsa)

Identifier: DOID:0070399
Synonyms: DEGS1-RELATED CONDITION; HLD18
Parent terms: is a autosomal recessive disease; is a hypomyelinating leukodystrophy
